HO-1-N-1
Homo sapiens, Harmonizome dataset Sanger Dependency Map Cancer Cell Line Proteomics

Link: https://cellmodelpassports.sanger.ac.uk/passports/SIDM00592
Set type: cell line
Association: gene-cell line associations by differential expression of genes across cell lines
Measurement: protein expression by mass spectrometry

Higher abundance (100):
ABHD12, AK4, ANAPC1, ARHGEF11, ASCC3, ATF4, B4GALT5, BRIX1, CAV2, CCDC86, CEPT1, CLMN, CSNK1A1, CTNND1, CTPS2, CWC27, CXorf38, CYB5R1, DDX27, DDX60, DEDD2, DHCR7, DYSF, EBNA1BP2, EIF2B1,
ERAP1, ERAP2, ERP44, FUT8, GOLGA7, GPN1, GSTK1, HDHD2, HLA-F, HLA-G, HLA-H, HNRNPUL2, INF2, INPPL1, IPO9, JPH2, KIAA2013, KRT14, KRT17, KRT5, KRT6B, KRT80, LOC442389, LRRC8A, LRRC8D,
LRRC8E, MARK2, MECR, MED6, MGAT1, MOGS, MRPL57, MRPS31, MYO1B, MYO1D, MYO3B, NARS2, NEO1, NIPSNAP3A, OAT, PC, PCDHGC3, PLEKHG3, PML, PRIM1, PRKCD, PRPF6, PTPN1, RABGAP1L, RBPJ,
RCC1, RNA5SP422, RPGRIP1L, SAR1B, SDC4, SIPA1, SLC9D1, SLFN5, SRGAP2, SVIL, TAP1, TAP2, TAPBP, THBS1, TMEM126A, TMEM201, TNFAIP2, TPBG, TRMT6, TSPYL1, VAMP5, XAB2, ZFPL1, ZGPAT, ZNF598

Lower abundance (99):
ABCF3, ACTG1P22, ADD1, ADH5, AGA, ANKLE1, ARFGAP3, ASF1A, ASPA, ATXN2, BIRC5, BOLA1, C1orf174, CDKN2AIP, CDV3, CHPF, COMMD3, COQ3, CREBZF, CUTC, DDX39A, DNAJB6, DNM3, DOK1, EIF2B2,
EIF4G3, FBXL20, FCGRT, FERMT1, FNTA, GCLC, GMFB, GMPPA, HERC1, HMGB2, HNRNPLL, IDE, IGBP1, IRAK2, ITGB8, KLC4, KMT2C, KRT4, LEO1, LOC100422168, LOC105372503, LYRM7, MAD2L1, MAFG, MBD3,
MED23, MVB12A, NAA50, NCAPD2, NCAPG2, NME4, NSRP1, NUDT1, NUDT2, OLFM4, OTUD6B, PCDH7, PDE6D, PEPD, PFDN5, PGM5, PITPNA, PRKAR2B, PRRC1, PSMB6, PXN, RBM33, RNF114, RUFY2, SAP30,
SIRT3, SNX1, SRP9, STXBP5, TBC1D15, TBC1D5, TMSB10, TUBAL3, TUBB, UBE2M, UBE3A, UBQLN2, UCHL1, UPF3B, USP19, USP9X, VLDLR, VPS36, VPS41, WDR47, WNK2, ZMYM3, ZNF512B, ZPR1
